tendinitis
Homo sapiens, Alliance of Genome Resources disease annotations

Clinical syndrome describing overuse tendon injuries characterized by a combination of PAIN, diffuse or localized swelling, and impaired performance.

Identifier: DOID:971
Synonyms: tendinitides; Tendinopathies; Tendinopathy; Tendinoses; Tendinosis; Tendonitides
Parent terms: is a muscular disease; is a myositis; is a Tendon Injuries
Evidence codes: IEA electronic annotation

Associated genes (5):
- FMOD (fibromodulin): marker via orthology, IEA based on Fmod (Rno)
- MMP1 (matrix metallopeptidase 1): marker via orthology, IEA based on Mmp1 (Rno)
- POSTN (periostin): marker via orthology, IEA based on Postn (Rno)
- LRP5 (LDL receptor related protein 5): marker via orthology, IEA based on Lrp5 (Rno)
- CCN2 (cellular communication network factor 2): marker via orthology, IEA based on Ccn2 (Rno)
